KLF15 (KLF transcription factor 15)
Homo sapiens, ChEA3 tissue library, lymphatic

Content: genes co-expressed with the factor in samples of this tissue

Co-expressed genes (300):
ATP5MK, TEX101, PPP1R42, AC004386.4, AC083899.1, NDUFS7, RP1-232L22__B.1, C19orf48P, CLEC4F, RPL21, CLCN3P1, RP11-77K12.1, HSP90AA4P, IHO1, TXNL4A, CSKMT, RP11-210K20.6, SCAND3, HES7, RANBP1, PHYH, TRO, RP4-701O16.5, RP11-701H24.9, B9D1,
RPL21P122, SLC38A6, FSD2, FAM27E3, GAPDHP68, RPS10P3, NPM1P14, NACC2, RP11-231C18.3, HIGD1A, SCUBE2, KCTD19, RABGGTB, PHB2, COX7C, OTUD6A, CD300LB, MAP2K4, RP11-47G11.2, DKC1, FUT1, TLR8, SLC29A4, GLT1D1, SIAE,
CDC5L, ISLR2, RPL23A, SFXN5, PRMT3, RP11-15G8.1, SLC22A23, AP3B2, ODAPH, ZGPAT, TMC5, FASTKD4, CTD-2554C21.1, FMC1, NOP56, TSKU, ZNF429, PGLYRP1, MAGED4, FTH1P3, NELFCD, EXTL3, UST, FBXW2, RP11-331G2.6,
RBMX, CTC1, SLC24A4, TMEM107, SRP68, CYP21A1P, C12orf57, GTF2IRD2, CDS2, CLEC4E, BEST1, DNAJC30, PDF, ZFAND6, TAF1D, AJM1, RMND5B, NRG2, SLC30A10, LGI1, TIMM29, CA14, GNL3, TMEM17, C19orf44,
MSNP1, DPP9, ABC13-47656900H15.1, CD302, NLRP12, MS4A6A, SETP5, CSF2RA, RACK1, GPR173, B3GNT8, CCAR1, HPS6, TNXA, RP11-1113L8.2, APOF, AC105339.1, OTOG, RPL12P8, MRPS12, EFCAB10, AAK1, IRS2, RNF24, RXRA,
NAMPTP1, SEC14L4, PPBP, ARSG, PABPC1P10, LRRC4, RP4-791C19.1, RP11-791G16.2, RPS7P14, SNHG32, ABHD5, TMPRSS12, MTO1, AC020983.5, UBE2L5, SWSAP1, VENTXP4, DNAJC22, RP11-510I21.1, VPS25, NOP58, RP11-215G15.4, ZNF736P8Y, KRTCAP3, AP000721.4,
UBE2W, SLC25A6P6, MRAP2, TRAF6P1, PTGES3P3, COX17, SLC25A41, NCAPD2P1, XXBAC-B562F10.12, IGHV3OR16-12, CNN3P1, BRAT1, IGHV3-52, RP11-1348G14.1, RP11-428G5.4, BLTP3A, GRAMD4P3, UFSP1, RP5-935K16.2, DEPTOR, AC016716.1, MED11, DEPDC7, RP4-539M6.19, RP11-51L5.7,
U91328.2, SERBP1P1, RP11-314A15.2, RNF5P1, RP3-514P16.1, RP5-994D16.11, RP1-303A1.1, AC012066.1, RP11-466F5.9, FAM110B, ZNF358, CTB-134H23.3, PMS2P11, H2BC21, CTD-2207O23.10, CDH15, HNRNPA1P12, TRIML2, AC007041.2, DDX10P2, AC068044.1, RP11-467I20.4, RP11-435F17.1, RPS4XP13, CH507-42P11.1,
USP12PY, GCLC, LRPAP1, CXorf58, RP5-994D16.12, YIPF6, BLOC1S3, KRT18P47, RP11-347H15.2, NBPF17P, RP11-753B7.2, KCNAB1, RP11-460N20.7, PSMD7P1, PCDHGB8P, RP11-486O13.3, CTD-2192J16.24, CTD-2555K7.3, PROK1, RPS11P6, HS6ST1P1, MTND4P22, RP11-355K23B.1, S100A11P1, POM121L8P,
KRT18P36, BMS1P9, ICE2P2, RP11-1134I14.4, ETV2, DMRTC1, EXD1, UBE2V1P2, RP11-336A10.7, CTB-134H23.2, C19orf73, ABHD17AP4, GCDH, MTND5P40, RP11-356C4.6, CDNF, MBOAT4, RP11-390M11.1, ACAP3, PIPSL, RP11-302B13.5, CMTM5, SLC16A6P1, RP13-228J13.8, RP11-446E9.1,
JPH4, NIF3L1, NDST4, HNRNPCP3, YWHAZP3, BEND3P2, SIRPAP1, ATP5MC2P4, SUCLG2P2, NANOGNB, RP11-543P15.1, ATP6V0D2, DRC8, RARA, SP3P, RP1-13D10.3, NRADDP, MTCO3P27, RP11-172F4.2, CTD-3035D6.1, CCDC134, CIART, IL6R, C1orf56, AC019070.1,
BAG1, RP11-559N14.6, CUEDC1, AC004062.2, LIPT1, HOOK2, UBQLN4P1, RP11-350J20.9, ASS1P6, BNIP3P32, P2RY2, RPS7P11, CYP2D7, PEAK3, GRINA, AC115617.2, IGLC5, DNAJB12, RP11-775J23.2, RP11-255M6.1, PLEKHH3, HSFX1, BTNL8, SH3GL1P2, AC138472.4
